# POLR3F

Organism: Homo sapiens
Source: miEAA, miRTarBase mature

microRNAs (51):
hsa-miR-106a-5p, hsa-miR-106b-5p, hsa-miR-1183, hsa-miR-1203, hsa-miR-141-3p, hsa-miR-17-5p, hsa-miR-200a-3p, hsa-miR-20a-5p, hsa-miR-20b-5p, hsa-miR-221-5p, hsa-miR-302a-3p, hsa-miR-302b-3p, hsa-miR-302c-3p, hsa-miR-302d-3p, hsa-miR-302e, hsa-miR-3128, hsa-miR-3529-3p, hsa-miR-372-3p, hsa-miR-373-3p, hsa-miR-3973, hsa-miR-4292, hsa-miR-4308, hsa-miR-4438, hsa-miR-4470, hsa-miR-4699-3p,
hsa-miR-4731-5p, hsa-miR-5089-5p, hsa-miR-512-3p, hsa-miR-5189-3p, hsa-miR-519d-3p, hsa-miR-520a-3p, hsa-miR-520b-3p, hsa-miR-520c-3p, hsa-miR-520d-3p, hsa-miR-520e-3p, hsa-miR-520g-3p, hsa-miR-520h, hsa-miR-526b-3p, hsa-miR-555, hsa-miR-5589-5p, hsa-miR-576-3p, hsa-miR-607, hsa-miR-619-5p, hsa-miR-6504-3p, hsa-miR-6506-5p, hsa-miR-6791-5p, hsa-miR-6807-5p, hsa-miR-6861-5p, hsa-miR-7151-3p, hsa-miR-8073,
hsa-miR-93-5p
